Organism: Homo sapiens
Source: Harmonizome dataset DISEASES Experimental Gene-Disease Association Evidence Scores
Set type: disease
Association: gene-disease associations by integrating evidence from experimental studies
Measurement: genetic association by data aggregation from genome-wide association and other genetic association studies

Genes (62):
NAB1 DENND1B TNFSF15 SPIB EXOC3L4 CLEC16A CXCR5 MANBA IL12RB2 CAPSL RAD51B PNPLA3 RPS6KA4 HLA-G TNPO3 RPL3 MERTK TNFRSF1A IKZF3 TIMMDC1 HLA-DPB1 RNF7 POU2AF1 PLCL2 HERPUD2
IL7R ELMO1 GLT8D2 EIF4E COL13A1 HLA-DRB1 TULP1 SAMM50 DDX60L FDFT1 FBXL20 CRACR2A EHBP1L1 STAT4 PZP KRT8P12 RWDD3 FARP1 HNRNPA3 DIRAS2 HUS1 EEA1 SLC9A9 SVIL HS3ST1
CELF5 ALDH8A1 ST8SIA1 YIPF1 SEL1L3 CACNA2D1 MACROD2 TEX36 CDH2 CCDC68 SLC46A3 NOTCH1

Gene set: liver disease
Any disease or dysfunction of the liver and the intrahepatic bile ducts.. Pathological processes of the LIVER. (Experimental Factor Ontology, EFO_0001421)
